Organism: Macaca mulatta
Source: Gene Ontology annotations
Aspect: biological process
Evidence codes: IEA electronic annotation

Genes annotated directly (1):
- EPRS1 (glutamyl-prolyl-tRNA synthetase 1): involved in, IEA

Further genes annotated to more specific terms (6):
- AKT1 (AKT serine/threonine kinase 1)
- THBS1 (thrombospondin 1)
- FABP3 (fatty acid binding protein 3)
- AKT2 (AKT serine/threonine kinase 2)
- IRS2 (insulin receptor substrate 2)
- ACSL5 (acyl-CoA synthetase long chain family member 5)

GO term: regulation of long-chain fatty acid import into cell
Any process that modulates the frequency, rate or extent of long-chain fatty acid import into a cell.
Identifier: GO:0140212
Parent terms: is a regulation of fatty acid transport
Regulates: regulates long-chain fatty acid import into cell
Child terms with annotated genes: regulation of long-chain fatty acid import across plasma membrane (5); negative regulation of long-chain fatty acid import into cell (4); positive regulation of long-chain fatty acid import into cell (2)
